Organism: Homo sapiens
Source: ChEA3 tissue library, ovary
Content: genes co-expressed with the factor in samples of this tissue

Co-expressed genes (300):
HBQ1, FZD9, RASGEF1C, TMEM185B, DUXAP4, FABP5P7, CATSPERZ, EIF4A1P2, PRDM13, RPP25, MAEA, NPW, KHSRP, BARHL2, RP11-452G18.2, ELOVL4, NEFH, RP11-326C3.16, PSME3, TUBB4B, RPL23AP97, GABRA5, SRSF2, PTBP1, CS,
COCH, ISL2, UBE2G1, HSPA9P1, GNGT2, RP11-79P5.3, BUB1, B4GALNT1, BRD2, MYO1C, MPRIP, LINC00265-2P, RPRML, CTPS1, RHOBTB3, SLC25A39, AMOTL2, RPA1, TUBG1, GTF3C4, NKX2-1, PSMA2P3, ANKRD63, LA16C-349E11.1, SOX1,
PRR14, RING1, CDH24, HCFC1R1, CTD-2054N24.1, HNRNPAB, UBE2SP2, MED22, LY6K, CCDC177, SUPT16H, TK1, PXN, SMPD4, FLNC, KCTD5, FHL2, LIMA1, RCC1, CDK2, MKRN2, RP11-727A23.1, CRY1, WDR5, RP11-365O16.1,
TLCD1, CTD-2073O6.1, SLC52A2, EZH2, SMIM45, EIF4A1P10, UBE2S, HMGA1, GRB2, PRMT5, NCAPG2, PRRC2A, RP11-529K1.3, FERMT2, HSPB2, SLC16A1, OTOP2, ELOVL2, AL589743.1, TMA16P1, STUB1, SLC7A6, FABP5, IGFBPL1, UBE2J1,
RPL41P2, SAPCD2, RP11-45P15.2, SRP68, RNASEH1P2, OXA1L, LKAAEAR1, CNFN, PRPF8, PA2G4, CORO1C, TCP11, NETO2, PAQR4, UNG, HNRNPM, SSTR5, STAG3, MLF2, PKMYT1, BCL2L2-PABPN1, PDXP, FBXL6, GS1-184P14.2, ACTN1,
FUBP3, NACA3P, ZNF444P1, SHPK, TRIM58, RFLNB, TMEM177, B3GAT3P1, COX6A1P2, SLC25A3, RP11-34P1.2, NLRP10, C9orf40, RP4-641G12.4, RNPS1, UCHL1, PIGW, NEFHP1, CTD-2576F9.1, UTP4, NRARP, ADARB1, ALKBH2, EIF4A1P4, HNRNPA1P8,
ZYX, DUXAP6, MICOS10P3, CLIC4P3, PELP1, SYNCRIP, PPME1, TMEM52, SNF8, TYMS, HMSD, RAP1GAP2, DUXAP8, RP1-273G13.1, SNAPC2, PPT2, FAM241B, EEF2, RFC2, SFTA3, GPRIN1, RRM2, IL18, ANKRD20A10P, BAG6,
RASIP1, SIGMAR1, RPS2P46, Z69890.1, ENTR1, AC091654.7, KHDRBS1, RP11-345J13.1, NAP1L1P3, KRT18P47, KPNA2, MRPL38, TONSL, RNF187, TNFRSF6B, RECQL4, SPATA2L, DBF4, PRPS1, ESX1, OXTR, RP11-815J4.7, CDC7, PREB, FAM168B,
DLX2, GKN1, BEX1, NUTF2P2, PHB1P3, GNPNAT1, SLC9A1, LAP3P2, NME4, HNRNPF, EPOP, TTL, FAM131C, RPS2, PIMREG, EEF1A2, AC005042.2, SOWAHC, HMGA1P3, SAE1, PPIAP9, CCDC85B, H2AZ1, CTD-2575K13.6, SNRPFP1,
GALC, PLEKHG4, ILF3, NRSN2, CTD-3162L10.5, TAF9, EIF3B, GEMIN4, TNFRSF12A, CEP85, SNRPB, DNMT1, IMPDH2, CENPO, HMGN1P35, HPDL, RP11-798K23.5, UHRF1, RP11-48B14.1, POGLUT3, CHRAC1, DDX39B, MTND2P28, PM20D2, MAP3K14,
PSMC3IP, CKB, RP11-89K11.1, RNF145, PDLIM7, JPH1, RP11-80H5.5, RPS7P14, RP11-82H13.2, EXOSC9, GSTM3P1, TOR1B, PTGES3, GTPBP4, PYGL, C17orf100, ANTKMT, ZWINT, FO538757.2, KIFC2, RP11-187C18.4, OR2T8, MRPS9, SGTA, FANCA,
MYO19, CHMP1A, MCM4, RPL36AP15, CDT1, KPTN, AP000936.1, EEF1D, XAGE1B, GRWD1, H2AX, AC073464.7, YWHAH, SNRNP25, CIAO1, BCL2L12, CLUH, CHTF8, NOLC1, FAM53C, VPS4A, ODC1, CTD-2021A8.2, RBM17, FXR2

Transcription factor: MAFA (MAF bZIP transcription factor A)
